integrin alphal-beta2 complex
Homo sapiens, Harmonizome dataset COMPARTMENTS Text-mining Protein Localization Evidence Scores

An integrin complex that comprises one alphaL subunit and one beta2 subunit. (Gene Ontology, GO_0034687)

Set type: cellular component
Association: protein-cellular component associations from automated text-mining of biomedical literature
Measurement: association by text-mining

Genes (18):
- ICAM1 (intercellular adhesion molecule 1)
- ITGAL (integrin subunit alpha L)
- SELL (selectin L)
- CYTH1 (cytohesin 1)
- ICAM3 (intercellular adhesion molecule 3)
- ITGA4 (integrin subunit alpha 4)
- VCAM1 (vascular cell adhesion molecule 1)
- OR10A4 (olfactory receptor family 10 subfamily A member 4)
- ICAM2 (intercellular adhesion molecule 2)
- CXCR3 (C-X-C motif chemokine receptor 3)
- ITGB2 (integrin subunit beta 2)
- COPS5 (COP9 signalosome subunit 5)
- MOG (myelin oligodendrocyte glycoprotein)
- CD276 (CD276 molecule)
- AGT (angiotensinogen)
- GOLPH3 (golgi phosphoprotein 3)
- CXCL10 (C-X-C motif chemokine ligand 10)
- ARF3 (ARF GTPase 3)
